# [acyl-carrier-protein] S-acetyltransferase activity

Organism: Homo sapiens
Source: Gene Ontology annotations
Aspect: molecular function
Evidence codes: EXP inferred from experiment; IDA direct assay; IEA electronic annotation

Catalysis of the reaction: acetyl-CoA + [acyl-carrier protein] = CoA + acetyl-[acyl-carrier protein].

Genes annotated directly (1):
- FASN (fatty acid synthase): enables, EXP PMID:26851298; IDA PMID:8962082; IEA

Identifier: GO:0004313
Synonyms: [acyl-carrier protein] S-acetyltransferase activity; ACP S-acetyltransferase activity
Parent terms: is a S-acetyltransferase activity
